Phenotype: compound organ
Species: Danio rerio
Database: ZFIN single-gene phenotypes, by affected structure or process
Description: Anatomical structure that has as its parts two or more multi-tissue structures of at least two different types and which through specific morphogenetic processes forms a single distinct structural unit demarcated by bona fide boundaries from other distinct anatomical structures of different types.
Identifier: ZFA:0000496
Synonyms: organ
Parent terms: is a anatomical structure; part of whole organism
Child terms with annotated genes: hypophysis (57); pancreas (266); gall bladder (30); gill (477); spleen (21); head kidney (55); thymus (126); posterior kidney (1); parapineal organ (17); cavitated compound organ (4564); solid compound organ (557); skeletal element (727)
Aspect: zebrafish anatomy
Further genes annotated only to more specific terms: 5033

Genes whose perturbation gives this phenotype (1):
- polg (polymerase (DNA directed), gamma): (mitochondrial chromosome decreased amount) polg<muz119/+> (AB) ZDB-PUB-151101-7; (mitochondrial chromosome decreased amount) polg<muz119/muz119> (AB) ZDB-PUB-151101-7; (mitochondrial chromosome decreased amount) polg<muz120/+> (AB) ZDB-PUB-151101-7; 1 more
